Organism: Homo sapiens
Source: miEAA, KEGG mature

microRNAs (950):
hsa-miR-6881-3p, hsa-miR-128-3p, hsa-miR-4418, hsa-miR-484, hsa-miR-330-5p, hsa-miR-8084, hsa-miR-622, hsa-miR-4644, hsa-miR-6506-5p, hsa-miR-342-3p, hsa-miR-548ar-3p, hsa-miR-2113, hsa-miR-623, hsa-miR-376c-3p, hsa-miR-6505-5p, hsa-miR-4515, hsa-miR-4680-3p, hsa-miR-4251, hsa-miR-3942-5p, hsa-miR-7113-5p, hsa-miR-7159-3p, hsa-miR-328-5p, hsa-miR-6722-5p, hsa-miR-5011-5p, hsa-miR-7111-5p,
hsa-miR-3609, hsa-miR-96-5p, hsa-miR-5683, hsa-miR-1250-3p, hsa-miR-548aa, hsa-miR-3125, hsa-miR-920, hsa-miR-3689b-3p, hsa-miR-423-5p, hsa-miR-339-5p, hsa-miR-518c-5p, hsa-miR-6742-3p, hsa-miR-4430, hsa-miR-5002-3p, hsa-miR-4638-3p, hsa-miR-1915-3p, hsa-miR-6766-5p, hsa-miR-6764-3p, hsa-miR-211-3p, hsa-miR-8078, hsa-miR-4720-3p, hsa-miR-335-5p, hsa-miR-4658, hsa-miR-122-5p, hsa-miR-4309,
hsa-miR-656-3p, hsa-miR-1301-5p, hsa-miR-4485-5p, hsa-miR-6788-5p, hsa-miR-150-5p, hsa-miR-106a-3p, hsa-miR-6127, hsa-miR-526b-5p, hsa-miR-6857-3p, hsa-miR-6744-3p, hsa-miR-299-3p, hsa-miR-4487, hsa-miR-940, hsa-miR-548az-3p, hsa-miR-1914-3p, hsa-let-7g-3p, hsa-miR-3652, hsa-miR-3620-3p, hsa-miR-134-5p, hsa-miR-4457, hsa-miR-4795-5p, hsa-miR-1304-5p, hsa-miR-2114-3p, hsa-miR-767-5p, hsa-miR-5697,
hsa-miR-6851-3p, hsa-miR-608, hsa-miR-939-3p, hsa-miR-6748-3p, hsa-miR-5690, hsa-miR-3177-5p, hsa-miR-7854-3p, hsa-let-7f-2-3p, hsa-miR-4724-3p, hsa-miR-548d-3p, hsa-miR-302d-3p, hsa-miR-30b-3p, hsa-miR-3130-3p, hsa-miR-147b-3p, hsa-miR-6779-5p, hsa-miR-5590-3p, hsa-miR-6878-5p, hsa-miR-6884-3p, hsa-miR-185-5p, hsa-miR-6740-3p, hsa-miR-6086, hsa-miR-4798-3p, hsa-miR-544a, hsa-miR-653-5p, hsa-miR-6884-5p,
hsa-miR-4267, hsa-miR-98-5p, hsa-miR-625-3p, hsa-miR-3122, hsa-miR-5787, hsa-miR-5004-5p, hsa-miR-636, hsa-miR-4723-5p, hsa-miR-1206, hsa-miR-6783-5p, hsa-miR-4649-3p, hsa-miR-580-3p, hsa-miR-3198, hsa-miR-125b-2-3p, hsa-miR-4666b, hsa-miR-6814-5p, hsa-miR-6856-5p, hsa-miR-548s, hsa-miR-510-3p, hsa-miR-4265, hsa-miR-1234-3p, hsa-miR-4498, hsa-miR-6499-3p, hsa-miR-6718-5p, hsa-miR-548am-3p,
hsa-miR-6859-5p, hsa-miR-6892-3p, hsa-miR-1470, hsa-miR-4513, hsa-miR-6758-5p, hsa-miR-5010-3p, hsa-miR-4698, hsa-miR-106a-5p, hsa-miR-4746-3p, hsa-miR-296-3p, hsa-miR-1183, hsa-miR-6071, hsa-miR-15b-5p, hsa-miR-6799-5p, hsa-miR-759, hsa-miR-3187-5p, hsa-miR-302e, hsa-miR-4723-3p, hsa-miR-3664-3p, hsa-miR-6502-5p, hsa-miR-5698, hsa-miR-6748-5p, hsa-miR-613, hsa-miR-3667-3p, hsa-miR-185-3p,
hsa-miR-6885-3p, hsa-miR-3690, hsa-miR-302a-3p, hsa-miR-6726-5p, hsa-miR-92b-3p, hsa-miR-6789-3p, hsa-miR-5010-5p, hsa-miR-320a-3p, hsa-miR-6514-3p, hsa-miR-335-3p, hsa-miR-4276, hsa-miR-4510, hsa-miR-6796-5p, hsa-miR-4714-5p, hsa-miR-26a-1-3p, hsa-miR-3960, hsa-miR-769-3p, hsa-miR-4779, hsa-miR-889-3p, hsa-miR-548a-3p, hsa-miR-4295, hsa-miR-302f, hsa-miR-508-5p, hsa-miR-1251-3p, hsa-miR-632,
hsa-miR-4465, hsa-miR-6740-5p, hsa-miR-6777-5p, hsa-miR-374b-3p, hsa-miR-3929, hsa-miR-2276-5p, hsa-miR-6891-5p, hsa-miR-5581-3p, hsa-miR-4670-3p, hsa-miR-509-3-5p, hsa-miR-373-3p, hsa-miR-527, hsa-miR-4520-3p, hsa-miR-2681-5p, hsa-miR-1224-5p, hsa-miR-3913-5p, hsa-miR-181d-3p, hsa-miR-378g, hsa-miR-96-3p, hsa-miR-520f-3p, hsa-miR-149-3p, hsa-miR-3689c, hsa-miR-548h-3p, hsa-miR-429, hsa-miR-6077,
hsa-miR-345-3p, hsa-miR-6513-5p, hsa-miR-124-3p, hsa-miR-509-5p, hsa-miR-574-3p, hsa-miR-4421, hsa-miR-3196, hsa-miR-491-5p, hsa-miR-6715a-3p, hsa-miR-125a-5p, hsa-miR-548ah-5p, hsa-miR-6516-5p, hsa-miR-6729-5p, hsa-miR-5006-5p, hsa-miR-877-3p, hsa-miR-5584-3p, hsa-miR-194-3p, hsa-miR-203a-3p, hsa-miR-6860, hsa-miR-519c-3p, hsa-miR-4680-5p, hsa-miR-33a-5p, hsa-miR-7155-5p, hsa-miR-1272, hsa-miR-3666,
hsa-miR-6732-5p, hsa-miR-4731-5p, hsa-miR-298, hsa-miR-10b-5p, hsa-miR-548d-5p, hsa-miR-4492, hsa-miR-148a-5p, hsa-miR-520f-5p, hsa-miR-6780b-5p, hsa-miR-6732-3p, hsa-miR-5692a, hsa-miR-4785, hsa-miR-625-5p, hsa-miR-145-5p, hsa-miR-7107-5p, hsa-miR-7113-3p, hsa-miR-4734, hsa-miR-1269a, hsa-miR-6842-3p, hsa-miR-7855-5p, hsa-miR-1294, hsa-miR-198, hsa-miR-4682, hsa-miR-4716-3p, hsa-miR-6888-3p,
hsa-miR-4651, hsa-miR-200b-3p, hsa-miR-9-5p, hsa-miR-7151-3p, hsa-miR-762, hsa-miR-377-5p, hsa-miR-548t-3p, hsa-miR-3692-3p, hsa-miR-548x-3p, hsa-miR-5196-5p, hsa-miR-6780a-5p, hsa-miR-4733-5p, hsa-miR-191-5p, hsa-miR-5189-5p, hsa-miR-3160-5p, hsa-miR-1322, hsa-miR-10a-5p, hsa-miR-1288-3p, hsa-miR-450a-1-3p, hsa-miR-6847-5p, hsa-miR-1304-3p, hsa-miR-3659, hsa-miR-4768-3p, hsa-miR-4653-5p, hsa-miR-6788-3p,
hsa-miR-6511b-3p, hsa-miR-654-5p, hsa-miR-4316, hsa-miR-6742-5p, hsa-miR-5589-5p, hsa-miR-27b-3p, hsa-miR-3170, hsa-miR-4755-5p, hsa-miR-3065-3p, hsa-miR-6512-3p, hsa-miR-3658, hsa-miR-3919, hsa-miR-6754-3p, hsa-miR-302a-5p, hsa-miR-1228-3p, hsa-miR-8064, hsa-miR-4756-5p, hsa-miR-374a-5p, hsa-miR-3180-3p, hsa-miR-26b-5p, hsa-miR-378a-3p, hsa-miR-924, hsa-miR-4524b-3p, hsa-miR-3921, hsa-miR-6885-5p,
hsa-miR-3163, hsa-miR-4306, hsa-miR-4511, hsa-miR-655-5p, hsa-miR-501-5p, hsa-miR-511-5p, hsa-miR-4660, hsa-miR-4433a-3p, hsa-miR-4712-3p, hsa-miR-6865-3p, hsa-miR-34a-5p, hsa-miR-1271-3p, hsa-miR-4793-3p, hsa-miR-186-5p, hsa-miR-548bb-3p, hsa-miR-6741-3p, hsa-miR-1185-1-3p, hsa-miR-155-5p, hsa-miR-6845-3p, hsa-miR-4322, hsa-miR-6855-5p, hsa-miR-135a-5p, hsa-miR-4747-5p, hsa-miR-510-5p, hsa-miR-6844,
hsa-miR-6811-3p, hsa-miR-595, hsa-miR-4647, hsa-miR-212-3p, hsa-miR-3179, hsa-miR-21-5p, hsa-miR-3184-5p, hsa-miR-944, hsa-miR-520b-3p, hsa-miR-6738-5p, hsa-miR-4757-5p, hsa-miR-363-5p, hsa-miR-6871-3p, hsa-miR-4447, hsa-miR-670-3p, hsa-miR-7114-5p, hsa-miR-3671, hsa-miR-1260a, hsa-miR-4699-5p, hsa-miR-4659b-3p, hsa-miR-3165, hsa-miR-6756-5p, hsa-miR-6734-5p, hsa-miR-1273h-5p, hsa-miR-4665-3p,
hsa-miR-369-3p, hsa-miR-129-5p, hsa-miR-6878-3p, hsa-miR-650, hsa-miR-3612, hsa-miR-520a-3p, hsa-miR-6133, hsa-miR-3135b, hsa-miR-3672, hsa-miR-1226-3p, hsa-miR-186-3p, hsa-miR-1229-3p, hsa-miR-192-5p, hsa-miR-544b, hsa-miR-106b-5p, hsa-miR-557, hsa-miR-4784, hsa-miR-4426, hsa-miR-511-3p, hsa-miR-6869-3p, hsa-miR-2054, hsa-miR-7845-5p, hsa-miR-1275, hsa-miR-6745, hsa-miR-605-5p,
hsa-miR-205-3p, hsa-miR-214-5p, hsa-miR-4703-5p, hsa-miR-3916, hsa-miR-6794-5p, hsa-miR-4667-3p, hsa-miR-4527, hsa-miR-93-5p, hsa-miR-1233-5p, hsa-miR-2861, hsa-miR-4287, hsa-miR-6823-3p, hsa-miR-1297, hsa-miR-548ap-3p, hsa-miR-93-3p, hsa-miR-7152-5p, hsa-miR-574-5p, hsa-miR-3663-3p, hsa-miR-889-5p, hsa-miR-505-3p, hsa-miR-6503-5p, hsa-miR-181a-5p, hsa-miR-324-3p, hsa-miR-627-3p, hsa-miR-4684-5p,
hsa-miR-373-5p, hsa-miR-4639-5p, hsa-miR-4280, hsa-miR-4502, hsa-miR-3176, hsa-miR-4756-3p, hsa-miR-4257, hsa-miR-331-3p, hsa-miR-6824-3p, hsa-miR-513a-5p, hsa-miR-204-5p, hsa-miR-6781-5p, hsa-miR-4446-5p, hsa-miR-3907, hsa-miR-1184, hsa-miR-455-5p, hsa-miR-550b-2-5p, hsa-miR-520c-3p, hsa-miR-6780a-3p, hsa-miR-4786-5p, hsa-miR-4529-5p, hsa-miR-4804-3p, hsa-miR-3978, hsa-miR-4796-3p, hsa-miR-412-3p,
hsa-miR-103a-2-5p, hsa-miR-3650, hsa-miR-105-5p, hsa-miR-4670-5p, hsa-miR-6787-3p, hsa-miR-3680-5p, hsa-miR-7853-5p, hsa-miR-512-5p, hsa-miR-6840-3p, hsa-miR-370-3p, hsa-miR-4697-5p, hsa-miR-6852-5p, hsa-miR-486-3p, hsa-miR-3942-3p, hsa-miR-181d-5p, hsa-miR-3187-3p, hsa-miR-20b-5p, hsa-miR-764, hsa-miR-6858-5p, hsa-miR-6134, hsa-miR-18a-5p, hsa-miR-520g-3p, hsa-miR-711, hsa-miR-154-5p, hsa-miR-3151-5p,
hsa-miR-4300, hsa-miR-4711-5p, hsa-miR-6760-5p, hsa-miR-4495, hsa-miR-375-3p, hsa-miR-507, hsa-miR-181c-5p, hsa-miR-548j-3p, hsa-miR-675-5p, hsa-miR-5692c, hsa-miR-646, hsa-miR-200a-3p, hsa-miR-3180-5p, hsa-miR-144-5p, hsa-miR-8077, hsa-miR-4725-5p, hsa-miR-424-3p, hsa-miR-5004-3p, hsa-miR-2117, hsa-miR-6511a-3p, hsa-miR-8068, hsa-miR-6727-3p, hsa-miR-3162-3p, hsa-miR-6894-5p, hsa-miR-4294,
hsa-miR-5591-5p, hsa-miR-6506-3p, hsa-miR-4278, hsa-miR-451b, hsa-miR-6808-5p, hsa-miR-29a-3p, hsa-miR-4467, hsa-miR-16-5p, hsa-miR-221-3p, hsa-miR-6769a-3p, hsa-miR-1260b, hsa-miR-7702, hsa-miR-1185-2-3p, hsa-miR-6817-5p, hsa-miR-6756-3p, hsa-miR-3944-5p, hsa-miR-5586-3p, hsa-miR-6089, hsa-miR-181b-5p, hsa-miR-328-3p, hsa-miR-203b-5p, hsa-miR-372-5p, hsa-miR-6887-5p, hsa-miR-520e-3p, hsa-miR-6827-3p,
hsa-miR-216b-5p, hsa-miR-9-3p, hsa-miR-512-3p, hsa-miR-618, hsa-miR-374b-5p, hsa-miR-5089-5p, hsa-miR-15a-5p, hsa-miR-188-3p, hsa-miR-340-3p, hsa-miR-6805-5p, hsa-miR-548ac, hsa-miR-4258, hsa-miR-27a-5p, hsa-miR-548e-3p, hsa-miR-23c, hsa-miR-6515-5p, hsa-miR-4755-3p, hsa-miR-548aj-3p, hsa-miR-4739, hsa-miR-6771-3p, hsa-miR-223-3p, hsa-miR-4665-5p, hsa-miR-580-5p, hsa-miR-218-5p, hsa-miR-488-5p,
hsa-miR-5087, hsa-miR-6807-5p, hsa-miR-3158-5p, hsa-miR-3133, hsa-miR-4801, hsa-miR-142-5p, hsa-miR-135b-5p, hsa-miR-4439, hsa-miR-3977, hsa-miR-3074-5p, hsa-miR-422a, hsa-miR-192-3p, hsa-miR-590-5p, hsa-miR-518a-5p, hsa-miR-6079, hsa-miR-19b-3p, hsa-miR-612, hsa-miR-6889-5p, hsa-miR-132-3p, hsa-miR-431-5p, hsa-miR-3123, hsa-miR-450b-5p, hsa-miR-520d-3p, hsa-miR-4271, hsa-miR-1249-5p,
hsa-miR-590-3p, hsa-miR-5691, hsa-miR-6769b-5p, hsa-miR-196a-3p, hsa-miR-6797-5p, hsa-miR-513b-5p, hsa-miR-550a-3-5p, hsa-miR-573, hsa-miR-4536-5p, hsa-miR-519a-3p, hsa-miR-152-3p, hsa-miR-629-3p, hsa-miR-6875-3p, hsa-miR-4797-5p, hsa-miR-4769-3p, hsa-miR-3136-5p, hsa-miR-1298-5p, hsa-miR-8055, hsa-let-7c-3p, hsa-miR-205-5p, hsa-miR-558, hsa-miR-6778-3p, hsa-miR-6835-3p, hsa-miR-4663, hsa-miR-140-3p,
hsa-miR-6769b-3p, hsa-miR-34a-3p, hsa-miR-873-5p, hsa-miR-6805-3p, hsa-miR-488-3p, hsa-miR-1324, hsa-miR-4252, hsa-miR-548az-5p, hsa-miR-4452, hsa-miR-5001-5p, hsa-miR-6129, hsa-miR-4537, hsa-miR-199a-5p, hsa-miR-1293, hsa-miR-3667-5p, hsa-miR-4668-5p, hsa-miR-383-3p, hsa-miR-6849-3p, hsa-miR-32-5p, hsa-miR-7111-3p, hsa-miR-34b-3p, hsa-miR-6716-5p, hsa-miR-2116-3p, hsa-miR-665, hsa-miR-210-3p,
hsa-miR-3160-3p, hsa-miR-4668-3p, hsa-miR-3622a-3p, hsa-miR-485-5p, hsa-miR-548c-3p, hsa-miR-6764-5p, hsa-miR-3121-5p, hsa-miR-4433b-3p, hsa-miR-3616-5p, hsa-miR-4766-3p, hsa-miR-634, hsa-miR-1305, hsa-miR-3188, hsa-miR-8485, hsa-miR-1277-5p, hsa-miR-4261, hsa-miR-4478, hsa-miR-324-5p, hsa-miR-33b-5p, hsa-miR-7160-5p, hsa-miR-5681a, hsa-miR-4283, hsa-miR-661, hsa-miR-4707-3p, hsa-miR-6505-3p,
hsa-miR-190a-3p, hsa-miR-1307-3p, hsa-miR-365b-3p, hsa-miR-129-2-3p, hsa-miR-1301-3p, hsa-miR-607, hsa-miR-4486, hsa-miR-7106-5p, hsa-miR-6870-5p, hsa-miR-3127-3p, hsa-miR-6507-5p, hsa-miR-610, hsa-miR-4296, hsa-miR-1827, hsa-let-7e-5p, hsa-miR-6775-3p, hsa-miR-6877-5p, hsa-miR-6855-3p, hsa-miR-525-5p, hsa-miR-6882-3p, hsa-miR-141-3p, hsa-miR-8063, hsa-miR-7154-3p, hsa-miR-1224-3p, hsa-miR-548ah-3p,
hsa-miR-615-3p, hsa-miR-212-5p, hsa-miR-4505, hsa-miR-372-3p, hsa-miR-19a-3p, hsa-miR-4482-3p, hsa-miR-616-5p, hsa-miR-4477a, hsa-miR-3190-3p, hsa-let-7b-5p, hsa-miR-4327, hsa-miR-6769a-5p, hsa-miR-3622b-3p, hsa-miR-520a-5p, hsa-miR-593-3p, hsa-miR-215-5p, hsa-miR-329-5p, hsa-miR-1976, hsa-miR-6778-5p, hsa-miR-4790-3p, hsa-miR-1286, hsa-miR-4789-3p, hsa-miR-651-5p, hsa-miR-541-3p, hsa-miR-3661,
hsa-miR-6816-5p, hsa-miR-6757-5p, hsa-miR-371a-5p, hsa-miR-4685-5p, hsa-miR-6516-3p, hsa-miR-548t-5p, hsa-miR-542-3p, hsa-miR-6833-5p, hsa-miR-23b-3p, hsa-miR-30d-5p, hsa-miR-3173-3p, hsa-miR-548z, hsa-miR-1237-5p, hsa-miR-4659a-3p, hsa-miR-3662, hsa-miR-193b-5p, hsa-miR-552-3p, hsa-miR-4728-5p, hsa-miR-6729-3p, hsa-miR-3116, hsa-miR-3936, hsa-miR-23a-3p, hsa-miR-346, hsa-miR-4437, hsa-miR-651-3p,
hsa-miR-24-3p, hsa-miR-4780, hsa-miR-520h, hsa-miR-942-5p, hsa-miR-130b-3p, hsa-miR-4328, hsa-miR-2276-3p, hsa-miR-29b-3p, hsa-miR-3908, hsa-miR-1245b-3p, hsa-miR-455-3p, hsa-miR-4722-3p, hsa-miR-8072, hsa-miR-4525, hsa-miR-6785-5p, hsa-miR-3680-3p, hsa-miR-6795-5p, hsa-miR-4696, hsa-let-7a-2-3p, hsa-miR-3678-3p, hsa-miR-6130, hsa-miR-551b-5p, hsa-miR-606, hsa-miR-493-5p, hsa-miR-4703-3p,
hsa-miR-6893-5p, hsa-miR-6864-3p, hsa-miR-30e-3p, hsa-miR-6893-3p, hsa-miR-3681-3p, hsa-miR-1321, hsa-miR-197-3p, hsa-miR-4711-3p, hsa-miR-550a-5p, hsa-miR-1269b, hsa-miR-410-5p, hsa-miR-6828-3p, hsa-miR-92a-3p, hsa-miR-326, hsa-miR-5584-5p, hsa-miR-6715b-3p, hsa-miR-5006-3p, hsa-miR-583, hsa-miR-1252-3p, hsa-miR-202-3p, hsa-miR-301a-3p, hsa-miR-6847-3p, hsa-miR-5582-3p, hsa-miR-6837-5p, hsa-miR-744-5p,
hsa-miR-619-5p, hsa-miR-1910-3p, hsa-miR-6083, hsa-miR-1247-3p, hsa-miR-143-5p, hsa-miR-548ae-3p, hsa-miR-6889-3p, hsa-miR-92a-2-5p, hsa-miR-645, hsa-miR-4488, hsa-miR-631, hsa-miR-1285-3p, hsa-miR-5583-3p, hsa-miR-17-5p, hsa-miR-4762-5p, hsa-miR-149-5p, hsa-miR-4438, hsa-miR-4472, hsa-miR-4469, hsa-miR-578, hsa-miR-3148, hsa-miR-6783-3p, hsa-miR-873-3p, hsa-miR-548f-3p, hsa-miR-4293,
hsa-miR-4649-5p, hsa-miR-148b-3p, hsa-miR-5694, hsa-miR-3180, hsa-miR-6730-5p, hsa-miR-3140-5p, hsa-miR-4517, hsa-miR-519d-3p, hsa-miR-3190-5p, hsa-miR-4689, hsa-miR-206, hsa-miR-6794-3p, hsa-miR-887-5p, hsa-miR-6790-5p, hsa-miR-7977, hsa-miR-6832-3p, hsa-miR-6738-3p, hsa-miR-211-5p, hsa-miR-4685-3p, hsa-miR-219b-3p, hsa-miR-320e, hsa-miR-5194, hsa-miR-539-5p, hsa-miR-6869-5p, hsa-miR-519b-3p,
hsa-miR-30c-1-3p, hsa-miR-7109-5p, hsa-miR-130a-5p, hsa-miR-153-5p, hsa-miR-30d-3p, hsa-miR-6747-3p, hsa-miR-1291, hsa-miR-3938, hsa-miR-4474-3p, hsa-miR-4674, hsa-miR-499b-5p, hsa-miR-766-3p, hsa-miR-5699-3p, hsa-miR-130a-3p, hsa-miR-548at-5p, hsa-miR-877-5p, hsa-miR-100-5p, hsa-miR-6867-3p, hsa-miR-6894-3p, hsa-miR-3614-5p, hsa-miR-144-3p, hsa-miR-1290, hsa-miR-142-3p, hsa-miR-500a-3p, hsa-miR-3940-3p,
hsa-miR-4266, hsa-miR-421, hsa-miR-662, hsa-miR-6872-5p, hsa-miR-3926, hsa-miR-3183, hsa-miR-1343-3p, hsa-miR-216a-3p, hsa-miR-365a-3p, hsa-miR-7156-3p, hsa-miR-4726-3p, hsa-miR-423-3p, hsa-miR-6782-3p, hsa-miR-548v, hsa-miR-4713-5p, hsa-miR-3937, hsa-miR-200c-3p, hsa-miR-129-1-3p, hsa-miR-26a-5p, hsa-miR-3191-5p, hsa-miR-7110-3p, hsa-miR-3184-3p, hsa-miR-3120-5p, hsa-miR-4719, hsa-miR-6851-5p,
hsa-miR-92b-5p, hsa-miR-8085, hsa-miR-6867-5p, hsa-miR-6500-3p, hsa-miR-654-3p, hsa-miR-6818-3p, hsa-miR-16-1-3p, hsa-miR-6511a-5p, hsa-miR-302b-3p, hsa-miR-4288, hsa-miR-3202, hsa-miR-4450, hsa-miR-4740-5p, hsa-miR-4489, hsa-miR-138-5p, hsa-miR-302c-3p, hsa-miR-4277, hsa-miR-4262, hsa-miR-3175, hsa-miR-301b-3p, hsa-miR-4637, hsa-miR-369-5p, hsa-miR-4432, hsa-miR-4468, hsa-miR-410-3p,
hsa-miR-4422, hsa-miR-586, hsa-miR-6895-3p, hsa-miR-6501-3p, hsa-miR-30a-3p, hsa-miR-769-5p, hsa-miR-4284, hsa-miR-196b-5p, hsa-miR-4695-5p, hsa-miR-596, hsa-miR-4466, hsa-miR-532-3p, hsa-miR-330-3p, hsa-miR-4722-5p, hsa-miR-340-5p, hsa-miR-2467-3p, hsa-miR-454-3p, hsa-miR-30a-5p, hsa-miR-6817-3p, hsa-miR-7151-5p, hsa-miR-526b-3p, hsa-miR-6731-5p, hsa-miR-6720-5p, hsa-miR-7703, hsa-miR-3120-3p,
hsa-miR-3689d, hsa-miR-1-3p, hsa-miR-216a-5p, hsa-miR-548aq-3p, hsa-miR-30c-5p, hsa-miR-222-3p, hsa-miR-4279, hsa-miR-642a-5p, hsa-miR-4731-3p, hsa-miR-660-3p, hsa-miR-5193, hsa-miR-5680, hsa-miR-448, hsa-miR-323b-5p, hsa-miR-18a-3p, hsa-miR-4483, hsa-miR-5692b, hsa-miR-1289, hsa-miR-4740-3p, hsa-miR-130b-5p, hsa-miR-6883-5p, hsa-miR-20a-5p, hsa-miR-25-5p, hsa-miR-4662b, hsa-miR-4638-5p,
hsa-miR-27a-3p, hsa-miR-4776-3p, hsa-miR-4725-3p, hsa-miR-3675-3p, hsa-miR-3689a-3p, hsa-miR-7162-3p, hsa-miR-4710, hsa-miR-3915, hsa-miR-3150b-3p, hsa-miR-6862-3p, hsa-miR-6890-3p, hsa-miR-4697-3p, hsa-miR-30c-2-3p, hsa-miR-195-5p, hsa-miR-1281, hsa-miR-4709-5p, hsa-miR-6872-3p, hsa-miR-371b-5p, hsa-miR-494-5p, hsa-miR-22-3p, hsa-miR-4753-3p, hsa-miR-95-5p, hsa-miR-6784-3p, hsa-miR-3613-3p, hsa-miR-148a-3p

microRNA set: PPAR signaling pathway
